Organism: Homo sapiens
Source: DISEASES (Jensen lab), knowledge channel; confidence from 1 to 5

Genes annotated directly (9):
- ACTB (actin beta): confidence 2, AmyCo
- ACTG1 (actin gamma 1): confidence 2, AmyCo
- CXCR4 (C-X-C motif chemokine receptor 4): confidence 5, MedlinePlus
- KRT1 (keratin 1): confidence 3, AmyCo
- KRT14 (keratin 14): confidence 3, AmyCo
- KRT5 (keratin 5): confidence 3, AmyCo
- MYD88 (MYD88 innate immune signal transduction adaptor): confidence 5, MedlinePlus
- SAA1 (serum amyloid A1): confidence 4, AmyCo
- SAA2 (serum amyloid A2): confidence 4, AmyCo

Further genes annotated to more specific terms (10):
AAMP, B2M, BRAF, CCND1, FCRL4, FGFR3, IRF4, LIG4, MAF, PWWP3A

Term: lymphoma
A hematologic cancer that affects lymphocytes that reside in the lymphatic system and in blood-forming organs.
Identifier: DOID:0060058
Synonyms: germinoblastic sarcoma; germinoblastic sarcomas; germinoblastoma; germinoblastomas; lymphoid cancer; lymphomas
Parent terms: is a lymphatic system cancer; is a lymphoproliferative syndrome; is a hematologic cancer; is a Neoplasms by Histologic Type
Child terms with annotated genes: non-Hodgkin lymphoma (19)
